RUNX2 (RUNX family transcription factor 2)
Homo sapiens, ChEA3, Enrichr query co-occurrence library

Content: the 300 genes that most often appear with the factor in gene lists submitted for enrichment analysis

Co-occurring genes (298):
RUNX1, PXDN, CD44, THBS1, BHLHE40, EGR1, NCOA3, AURKB, ETS1, DLEC1, PRDM1, FN1, JUN, AHNAK, SMAD3, ZEB2, FOSL2, MYC, SERPINE1, ANXA1, FOS, EMP1, CDKN1A, COL1A1, TGFBI,
CYP1B1, TCF7L2, VCAN, MEF2C, HHAT, TNC, KLF4, CDK6, HOOK2, FGFR1, VIM, SOX4, CCND1, VEGFA, NRP1, PLAU, DDR2, COL5A1, INHBA, CCN2, PTP4A3, ABCA1, LEF1, LRIG1, TGFBR2,
CXCR4, PTGS2, PPARG, PLAUR, CXXC1, ATF3, RUNX3, NFIA, AHR, BCL2, RORA, ARL4C, IGF1R, SOCS3, TNFAIP3, PMEPA1, SERPINB8, EPAS1, LOX, ADAM12, ADAM19, BCL6, TNS3, LOXL2, MMP2,
ARID5B, MYOF, EGFR, ATXN1, FHL2, HMGA2, FBN1, MAF, TGFB2, FYN, SGK1, FOXP1, CCND2, SMIM29, CEBPD, PLPPR3, TIMP3, IL7R, SLC7A11, COL12A1, TRPS1, LGALS1, CSF1, ANXA2, DUSP6,
EGR2, PKN1, NELL2, NIBAN1, SPARC, NR3C1, SULF2, BASP1, ICAM1, IER3, MAFB, VDR, CREB5, CDH11, KLF6, PTPRE, PALLD, CHST11, PDE4B, SNAI2, STAT1, MICAL2, ZEB1, DPYSL2, CCL2,
TIMP1, NDRG1, JUNB, CCN1, HIF1A, NAV2, LGALS3, DUSP5, COL1A2, SOX9, TGM2, AXL, CXCL10, CEBPB, NT5E, PRNP, CAV1, TIMP2, ZFHX3, COL4A1, NEDD9, PHLDA1, LTBP1, SERPINE2, PDGFC,
BIRC3, LPP, JAG1, IRF1, NR4A2, HDAC9, GSN, ITGA4, DUSP4, ELK3, IGFBP5, DUSP12, TINAGL1, DDIT4, IRS1, COL6A3, F2R, LPAR1, ANK1, ANTXR2, MRTFA, BCAT1, ZFP36L1, DAB2, GLIPR1,
WNT5A, PIK3R1, PDE4D, PLK2, ITGA5, PMAIP1, SMAD7, COL5A2, COL3A1, ID2, GADD45B, PLXNC1, ITGB3, GLIS3, GBP2, CRISPLD2, LIF, POSTN, SLC2A3, PDGFRB, BCL3, GATA3, MITF, COL4A2, IRF8,
IGFBP3, SATB1, ETS2, PAPPA, FLNB, PRKCSH, ALCAM, MET, MMP14, CALD1, HMOX1, SULF1, EFNB2, TPM1, PTGER4, CXCL12, MEIS1, FOSL1, TNS1, THBS2, EBF1, FBXO32, IL1R1, MARCKS, GAS7,
ITM2C, LHFPL2, FANCA, MYB, GATD3, ACTA2, MYLK, NFIB, FNDC3B, BDNF, PHLDB2, HBEGF, ITGA6, PDGFRA, TXNIP, ACTN1, COL8A1, CPA4, TRIB1, CDH2, MECOM, HTRA1, FOXO3, DHRS3, NR2F2,
DUSP10, ATP2B4, NOTCH1, RGS2, ESR1, FST, VAV3, LMNA, IGFBP7, SYNPO, TGFB1, GDF15, PRKCA, RAB31, NFIL3, DST, SLIT2, SORL1, BCL2L11, BCL11A, MYO10, TGFBR3, ZFP36L2, SVIL, RND3,
FOXO1, MMP9, PRSS23, ITGB2, CLU, IFIT3, MT2A, GADD45A, IRS2, EFNA2, SYTL2, SOCS2, RFTN1, IL1B, CSF1R, TNFAIP2, IGFBP4, TNFRSF1B, NRG1, CELSR1, GLI2, TENT5A, NFATC2
